EIF1AX (Homo sapiens): relations recorded in curated interaction databases

EIF1AX interacts with ACAA1 (BioGRID) [PMID 26186194]; ADSL (BioGRID) [PMID 22863883]; AMDHD1 (BioGRID) [PMID 26186194]; APP (BioGRID) [PMID 21832049]; ASGR2 (BioGRID) [PMID 26186194]; AURKA (BioGRID) [PMID 32989298]; BBOX1 (BioGRID) [PMID 26186194]; BORCS8 (BioGRID) [PMID 33961781]; BPGM (BioGRID) [PMID 26186194]; CDC20B (BioGRID) [PMID 33961781]; CDK4 (BioGRID) [PMID 26186194]; CRACR2A (BioGRID) [PMID 26186194]; CRHBP (IntAct/BioGRID) [PMID 26186194, 28514442]; CTNNA3 (BioGRID) [PMID 33961781]; DCC (BioGRID) [PMID 20434207]; DNAJC8 (BioGRID) [PMID 33961781]; DTNBP1 (BioGRID) [PMID 33961781]; EFTUD2 (BioGRID) [PMID 28515276]; EIF1AY (IntAct/BioGRID) [PMID 28514442, 33961781]; EIF1B (IntAct) [PMID 17353931]; EIF2S1 (HPRD) [PMID 12514125]; EIF3A (IntAct/DIP) [PMID 23623729]; EIF3C (IntAct/DIP/HPRD) [PMID 12514125, 23623729]; EIF4G1 (BioGRID) [PMID 24248602]; EIF5 (IntAct/HPRD) [PMID 10982835].
EIF1AX interacts with EIF5B (HPRD) [PMID 12514125]; EIF6 (IntAct) [PMID 17353931]; ELAVL1 (BioGRID) [PMID 19322201]; ERBB3 (BioGRID) [PMID 26186194]; ESR1 (IntAct/BioGRID) [PMID 31527615]; FAHD2B (BioGRID) [PMID 33961781]; FLII (BioGRID) [PMID 22939629]; GATAD2A (BioGRID) [PMID 33961781]; HEXIM1 (BioGRID) [PMID 29845934]; HINT3 (BioGRID) [PMID 33961781]; HNF4A (BIND) [PMID 14988562]; HSPA1A (BioGRID) [PMID 32687490]; HSPA1B (BioGRID) [PMID 32687490]; HSPA7 (BioGRID) [PMID 32687490]; HSPB1 (IntAct/BioGRID) [PMID 25277244]; IGFBP5 (BioGRID) [PMID 33961781]; IKBKG (IntAct/BioGRID) [PMID 20098747]; IPO13 (IntAct/BioGRID/HPRD) [PMID 11447110, 21139563, 23435562]; JUNB (BioGRID) [PMID 33961781]; KCTD17 (BioGRID) [PMID 26186194]; LARP7 (BioGRID) [PMID 29845934]; LCMT1 (BioGRID) [PMID 26186194]; LRATD2 (BioGRID) [PMID 26186194]; LRRK2 (IntAct/BioGRID) [PMID 31046837]; MAP2K3 (IntAct/BioGRID) [PMID 31980649].
EIF1AX interacts with MAPT (IntAct) [PMID 35063084]; MEPCE (BioGRID) [PMID 29845934]; MND1 (BioGRID) [PMID 33961781]; MRM1 (BioGRID) [PMID 26186194]; MTCL3 (BioGRID) [PMID 33961781]; MYC (BioGRID) [PMID 35013218]; NAP1L1 (BioGRID) [PMID 26186194]; NCR3LG1 (IntAct/BioGRID) [PMID 28514442, 33961781]; NDUFS5 (BioGRID) [PMID 33961781]; NEUROG3 (BioGRID) [PMID 33961781]; NPM1 (IntAct/BioGRID) [PMID 26496610]; NRBF2 (BioGRID) [PMID 33961781]; NUPR1 (BioGRID) [PMID 32780723]; PAK4 (IntAct) [PMID 29100370]; PDK3 (IntAct/BioGRID) [PMID 28514442]; PINX1 (IntAct) [PMID 17353931]; POF1B (IntAct/BioGRID) [PMID 28514442]; PRKAR1A (BioGRID) [PMID 33961781]; PRKD1 (IntAct/BioGRID) [PMID 31980649]; PRKN (BioGRID) [PMID 35987950]; PSG1 (IntAct/BioGRID) [PMID 28514442]; RAB3IL1 (BioGRID) [PMID 26186194]; RAD18 (BioGRID) [PMID 31076518]; RAMAC (BioGRID) [PMID 33961781]; RAN (IntAct/HPRD) [PMID 11447110, 23435562].
EIF1AX interacts with RARA (BioGRID) [PMID 26496610]; RFPL3 (IntAct/BioGRID) [PMID 32296183]; RNF31 (BioGRID) [PMID 33961781]; RPL10 (IntAct/BioGRID) [PMID 26496610]; SGO2 (BioGRID) [PMID 26186194]; SMARCD1 (BioGRID) [PMID 26186194]; SOD1 (IntAct/BioGRID) [PMID 29128334]; SPIN1 (BioGRID) [PMID 33961781]; STAC2 (BioGRID) [PMID 33961781]; STRN3 (BioGRID) [PMID 33961781]; SUB1 (BioGRID) [PMID 26344197]; TAGLN (IntAct) [PMID 32774160]; TFG (BioGRID) [PMID 26186194]; TGFB1 (BioGRID) [PMID 26186194]; TNIP2 (BioGRID) [PMID 27609421]; TRAF6 (IntAct) [PMID 17353931]; TRIM67 (BioGRID) [PMID 36215168]; TYW3 (BioGRID) [PMID 33961781]; VHL (IntAct) [PMID 17353931]; WFDC2 (IntAct/BioGRID) [PMID 28514442]; ZRANB1 (BioGRID) [PMID 35944360].
EIF1AX is in a complex with IPO13 (CORUM) [PMID 11447110]; RAN (CORUM) [PMID 11447110].